Organism: Homo sapiens
Source: Rat Genome Database disease ontology annotations
Evidence codes: IAGP association of genotype and phenotype

Genes annotated directly (4):
- RET (ret proto-oncogene): IAGP from ClinVar; IAGP from ClinVar PMID:10646792; IAGP from ClinVar PMID:10980580; 9 more
- UPK3A (uroplakin 3A): IAGP from ClinVar; IAGP from ClinVar PMID:25741868; IAGP from ClinVar PMID:27657687; 1 more
- ITGA8 (integrin subunit alpha 8): IAGP from ClinVar; IAGP from OMIM; IAGP from ClinVar PMID:24439109; 2 more
- GREB1L (GREB1 like retinoic acid receptor coactivator): IAGP from ClinVar PMID:28492532

Disease: Renal Hypodysplasia/Aplasia 1
This disease falls at the most severe end of the spectrum of congenital anomalies of the kidney and urinary tract (CAKUT).
Identifier: DOID:9003763
Synonyms: ITGA8-RELATED CONDITION; RHDA1
Parent terms: is a renal agenesis
